Organism: Mus musculus
Source: Gene Ontology annotations
Aspect: biological process
Evidence codes: IBA biological aspect of ancestor; IEA electronic annotation; ISO sequence orthology

Genes annotated directly (2):
- Ctns (cystinosis, nephropathic): involved in, IBA; IEA
- Slc46a3 (solute carrier family 46, member 3): involved in, IBA; IEA; ISO

Further genes annotated to more specific terms (11):
Slc48a1 Slc66a1 Slc45a1 Slc15a4 Slc30a2 Tmem44 Slc17a9 Slc30a3 Mfsd1 Ap3d1 Slc30a4

GO term: vacuolar transmembrane transport
The process in which a solute is transported from one side of the vacuolar membrane to the other.
Identifier: GO:0034486
Synonyms: vacuolar membrane transport
Parent terms: is a transmembrane transport
Child terms with annotated genes: amino acid transmembrane export from vacuole (3); heme export from vacuole to cytoplasm (1); zinc ion import into lysosome (4); purine nucleotide import into lysosome (1); transmembrane transport from lysosomal lumen to cytosol (2)
